Organism: Candida tropicalis MYA-3404
Source: Gene Ontology annotations
Aspect: molecular function
Evidence codes: IEA electronic annotation

Genes annotated directly: enables, IEA (33):
PHO15 AFL1 CTRG_04870 CTRG_02626 PPZ1 TEP1 CTRG_06220 CTRG_03230 CTRG_00902 CTRG_00898 CDC14 PTP3 YVH1 INP51 CTRG_04695 PHO114 PTP1 CPP1 PPS1 SER2 CTRG_02673 CTRG_05289 CTRG_05597 ISN1 CTRG_03237
CTRG_00890 SIW14 CTRG_05775 CTRG_05671 CTRG_01743 CTRG_05447 CTRG_03247 PHO8

Further genes annotated to more specific terms (27):
CET1, CTRG_00820, CTRG_00821, CTRG_01277, CTRG_01770, CTRG_02963, CTRG_03101, CTRG_04637, CTRG_05126, CTRG_05610, FBP1, LTP1, MIH1, OCA1, PPG1, PPH21, PPT1, PTC1, PTC2, PTC4, PTC5, PTC6, PTC7, SIT4, SSU72,
TPD3, TPS2

GO term: phosphatase activity
Catalysis of the hydrolysis of a phosphoric monoester, releasing a phosphate.
Identifier: GO:0016791
Synonyms: phosphoric monoester hydrolase activity
Parent terms: is a phosphoric ester hydrolase activity
Child terms with annotated genes: acid phosphatase activity (5); histidinol-phosphatase activity (1); polynucleotide 5'-phosphatase activity (3); phosphoprotein phosphatase activity (31); nucleotidase activity (1); phosphoglycolate phosphatase activity (1); carbohydrate phosphatase activity (4); acireductone synthase activity (1)
